CTDSP1
Homo sapiens, Harmonizome dataset Pathway Commons Protein-Protein Interactions

CTD (carboxy-terminal domain, RNA polymerase II, polypeptide A) small phosphatase 1. This gene encodes a member of the small C-terminal domain phosphatase (SCP) family of nuclear phosphatases. These proteins play a role in transcriptional regulation through specific dephosphorylation of phosphoserine 5 within tandem heptapeptide repeats of the C-terminal domain of RNA polymerase II. The encoded protein plays a role in neuronal gene silencing in non-neuronal cells, and may also inhibit osteoblast differentiation. Alternatively spliced transcript variants encoding multiple isoforms have been observed for this gene. [provided by RefSeq, Oct 2011] (NCBI Entrez Gene Database, 58190)

Link: http://www.ncbi.nlm.nih.gov/gene/58190
Set type: interacting protein
Association: protein-protein associations from low-throughput or high-throughput protein-protein interaction data
Measurement: association by data aggregation

Genes (14):
- CDCA3 (cell division cycle associated 3)
- GTF2F1 (general transcription factor IIF subunit 1)
- LDB1 (LIM domain binding 1)
- MAX (MYC associated transcriptional regulator X)
- MBP (myelin basic protein)
- MYC (MYC proto-oncogene, bHLH transcription factor)
- NRF1 (nuclear respiratory factor 1)
- POLR2A (RNA polymerase II subunit A)
- REST (RE1 silencing transcription factor)
- SMAD1 (SMAD family member 1)
- SMAD2 (SMAD family member 2)
- SMAD3 (SMAD family member 3)
- SNAI1 (snail family transcriptional repressor 1)
- UBC (ubiquitin C)
